Disease: Auriculocondylar Syndrome 3
Species: Homo sapiens
Database: Rat Genome Database disease ontology annotations
Identifier: DOID:9002646
Synonyms: ARCND3
Parent terms: is a Auriculocondylar Syndrome
Evidence codes: IAGP association of genotype and phenotype

Genes annotated directly (1):
- EDN1 (endothelin 1): IAGP from ClinVar; IAGP from OMIM; IAGP from ClinVar PMID:25741868; 1 more
